# Blast Injuries

Organism: Homo sapiens
Source: Rat Genome Database disease ontology annotations
Evidence codes: ISO sequence orthology

Injuries resulting when a person is struck by particles impelled with violent force from an explosion. Blast causes pulmonary concussion and hemorrhage, laceration of other thoracic and abdominal viscera, ruptured ear drums, and minor effects in the central nervous system. (From Dorland, 27th ed)

Genes annotated directly (1):
- APP (amyloid beta precursor protein): ISO PMID:24224042

Identifier: DOID:9001111
Synonyms: Blast Injury
Parent terms: is a Barotrauma
